Organism: Homo sapiens
Source: Probes & Drugs

Targets (15):
- PDE4D (phosphodiesterase 4D): biochemical pActivity 4.58
- HTT (huntingtin): biochemical pActivity 4.95
- LMNA (lamin A/C): biochemical pActivity 4.45
- HPGD (15-hydroxyprostaglandin dehydrogenase): biochemical pActivity 4.85
- PDE4A (phosphodiesterase 4A): biochemical pActivity 4.74
- SLC6A3 (solute carrier family 6 member 3): biochemical pActivity 4.78
- PGR (progesterone receptor): antagonist; biochemical pActivity 4.59
- AR (androgen receptor): antagonist
- CYP2C19 (cytochrome P450 family 2 subfamily C member 19): biochemical pActivity 6.4
- SLC6A2 (solute carrier family 6 member 2): biochemical pActivity 4.94
- CYP2D6 (cytochrome P450 family 2 subfamily D member 6 (gene/pseudogene)): biochemical pActivity 4.9
- HRH1 (histamine receptor H1): biochemical pActivity 4.77
- LIPE (lipase E, hormone sensitive type): inhibitor; biochemical pActivity 5.49
- CYP1A2 (cytochrome P450 family 1 subfamily A member 2): biochemical pActivity 5.8
- ALDH1A1 (aldehyde dehydrogenase 1 family member A1): biochemical pActivity 4.45

Compound: OXYBENZONE
